Organism: Gallus gallus
Source: Gene Ontology annotations
Aspect: molecular function
Evidence codes: IEA electronic annotation

Genes annotated directly (1):
- SRD5A3 (steroid 5 alpha-reductase 3): enables, IEA

GO term: polyprenol reductase activity
Catalysis of the reaction: NADP + a ditrans,polycis-dolichol = NADPH + H+ + a di-trans, poly-cis-polyprenol.
Identifier: GO:0102389
Parent terms: is a oxidoreductase activity, acting on the CH-CH group of donors, NAD or NADP as acceptor
